# 2-hydroxy-dATP hydrolase activity

Organism: Homo sapiens
Source: Gene Ontology annotations
Aspect: molecular function
Evidence codes: EXP inferred from experiment; IDA direct assay; IEA electronic annotation

Catalysis of the reaction: 2-hydroxy-dATP + H2O = 2-hydroxy-dAMP + H+ + diphosphate.

Genes annotated directly (1):
- NUDT1 (nudix hydrolase 1): enables, EXP PMID:10373420; EXP PMID:10608900; IDA PMID:11139615; EXP PMID:11756418; 12 more

Identifier: GO:0106378
Parent terms: is a nucleoside triphosphate diphosphatase activity
